Factor: STAT3 (signal transducer and activator of transcription 3)
Organism: Homo sapiens
Source: GTRD 20.06 (part 5 of 9)
Method: at least one ChIP-seq meta-cluster of the factor in the promoter, -1000 to +100 bp from the transcription start site

Bound genes, continued:
AC119396.1, PRICKLE1, SORL1, APCDD1L, JUNB, TMEM72, AP003119.3, ENSG00000275645, UNC119, ENSG00000233255, CYP39A1, CCDC88B, ENSG00000226853, FAAP24, LUC7L, ANK3, CCL4, ENSG00000242337, TIALD, AL121612.1, CNIH2, JUND, ENSG00000276685, LINC01619, F2RL1,
SMAD3-AS1, CYP2S1, KIAA1143, RNVU1-2A, DAB2IP, LOC124901619, HEATR5A-DT, AHCTF1, UBE2G1, RRN3, TMEM129, ENSG00000260572, PHC2, MCRIP1, RARA, SPACA4, SNORD18A, TYW2, TVP23C-CDRT4, SLC20A1, EFCAB10, PLEKHA5, CLHC1, ACKR2, UBE2Q1-AS1,
ENSG00000223725, ENSG00000229989, AC012508.2, EN1, ENSG00000186448, PTX3, ENSG00000226435, LOC124900433, OSCP1, BEX4, LINC02980, OTOGL, LFNG, SPMAP2L, ENSG00000230337, CT62, FAM225B, RSBN1, NDUFA11, GADD45G, AL035701.1, MYBL2, LNP1, RUVBL1-AS1, PHAF1,
ENSG00000261304, ZNF732, ENSG00000255703, ENSG00000267173, C2CD4B, SFSWAP, AC074327.1, HIP1, SELENOT, ENSG00000279176, C1orf162, HMSD, ZNF583, ENSG00000250929, NME8, TRIM32, CCNC, FAM225A, HSF1, LINC01587, C1orf53, LINC01888, LINC02667, CCNG2, ANGEL1,
GK, Z93241.1, SLC60A1, RNU1-150P, ENSG00000224003, ENSG00000270876, AL022318.1, CFAP144, C16orf95-DT, ARHGAP42, CHCHD5, AC015912.3, ENSG00000256128, ATP6V0E1, VASH2, MOB3C, AC006460.1, SIRAL2, S1PR4, TBC1D12, PRKCB, BCL9, RCOR2, CDIN1, BCAS3,
NAA50, TMEM51-AS1, ZNF710, ABCB11, AC243829.1, NR2C2, FBXO27, FBXL22, IQUB, HLA-A, PPIAP68, AP000432.1, TXNDC9, PAWR, ENSG00000188477, AC009950.1, ENSG00000196826, STX17, GYG1, CHL1, TMEM198, MRPS18C, ENSG00000230258, FAM221B, TMEM97P1,
SRF, MLLT10, RPL7AP32, SEC11A, AC016831.1, USP5, NFKBIB, TTPAL, TMIGD3, TXNL4A, PDLIM2, TEX53, PRELP, LINC02684, SH3TC1, AL078587.1, ARHGEF10, ABHD14A, ENSG00000227262, UBAP2, PIBF1, ENSG00000233008, ENSG00000274845, DEPP1, ZNF844,
MSI1, SERINC3, CYB5D2, RCN1, ZNF718, ENSG00000214439, TSPAN13, AL627443.1, AL031687.1, AKAP11, IFT88, MZT1, DISC1, LMAN2L, PPCDC, NAV3, OR9M1P, NF2, MLNR, ENSG00000237550, HNRNPUL2, AL034548.1, AC023813.1, GINS3, BRD3,
AL161937.1, LIPT2, TXNIP, ANKRD24, AL162231.2, UBAP1, LOC105378482, GTF3C3, MED29, GTF3C5, FKBP9, P2RY1, ITGB3BP, AL034376.2, LINC02175, MT-TN, RLIG1, NEUROG2-AS1, STAG1-DT, CHMP1A, KRT77, TRIM7, UNC119B, ENSG00000234494, SLC16A7,
EEF1DP1, SNPH, PIAS2, ENSG00000262879, RPS6KL1, TMEM210, ENSG00000257649, DEF6, ENSG00000253257, FPGT, CFAP91, MIR4716, HOXA9, ONECUT2, RAB3B, PDIA5, PKIB, TMEM51, DPP10-AS1, HIPK3, KIAA0930, ENSG00000280129, GNRH1, IRF7, ENSG00000263862,
WHSC1L2P, ITPKA, RN7SKP134, MTCL1, RNA5SP150, BLOC1S5-TXNDC5, MRPS9, AP003306.2, CNOT4, ZNF69, SNORD28, TTLL3, SETD9, RRAGB, GLIS2, ESM1, RAMP1, PPM1N, BLOC1S6, RNU11-5P, NCOR1, SEMA5B, RNU11, TADA2B, IRF3,
ENSG00000258179, LOC101927702, PPP4R2, PPP1R18, DNMBP, ENSG00000236616, HYPK, S100A13, ENSG00000168746, MIS18BP1, TIPRL, DERL1, SF3B5, RAB20, TRPV2, FDX1, AEBP2, YIPF4, RN7SL736P, RN7SKP92, SDCCAG8, ARF5, ZG16B, GABRA4, LRIG3,
ENSG00000273512, DNAJB12, RTN4IP1, ZNF83, RNU6-324P, MGAT4B, CAMSAP2, ENSG00000259265, ARMC2, AC069148.1, VGLL2, POLB, AARS1, KCNK1, HCLS1, AP3M2, ENSG00000237428, RPL13A, NECAP2, HYKK, ADIRF, GCKR, KBTBD4, AVEN, TRAPPC4,
YPEL2, PILRA, LINC02691, IFNL4, GUCY1B2, AC022916.4, KLHL38, AP3B2, Z98884.1, NOL4L, RNU6-9, TMEM60, LPAR2, TRNT1, SMCR8, CCNI, SRD5A3-AS1, MAGI3, UBA5, SPAG5, LOC101927572, AL596442.2, NXT2, TRBV30, BAMBI,
DDX27, ENSG00000232202, FOXC1, USP31, VCAN, KCNE2, FAM47E-STBD1, DSC2, CLEC4GP1, PYCARD, WDR87, GTF3C1, C6orf136, EFNA1, AC090115.1, ENSG00000270504, MIR325HG, CDK14, RNF32, MIR4524B, PPP2R5D, TRAM2, FABP5P3, CCDC22, TOLLIP,
AKIRIN1, PPP6R3, TOPORS, GNG4, RPL36AL, ZFPM1, RF02164, ELAVL3, RBM3, FSD2, PHLDA3, ZNF443, PSMD7-DT, AC008063.2, GORASP1, AC063977.6, SHPRH, FUBP1, AC018450.1, RPL31P25, CEP85L, ENSG00000252839, SLFN11, AC079949.1, BMS1P4-AGAP5,
ZNF292, ZNF548, EXOC7, LARP6, AC100835.1, ANAPC10, SCFD1, GNB1, ENSG00000256632, SPAG1, ZBED2, AKT1S1, LRRFIP1, MIR2355, FAM120C, CDH13-AS2, IFI27L1, AC138057.1, ADAMTS3, ATP6V0C, ENSG00000280156, RXFP4, MTNAP1, ENSG00000224311, ENSG00000156273,
HMGA2, AMMECR1L, MIR125B2, ENSG00000248807, NSUN2, AP001970.1, ENSG00000270446, KCP, KIF20A, GRN, AC110285.5, PRPF38B, SDC2, ENSG00000255700, DNAH12, HYMAI, IL18, SUPT3H, SEC14L5, ENSG00000259826, ZNF599, AC139887.1, KLHDC9, MIB2, WDR1,
SLIT2, LINC02265, C1orf21, CCDC112, IGLVI-70, G6PD, ZNF808, LINC01409, ZNF22, AC010997.2, GFUS, DORIP1, MSI2, PCLO, MMP20, DHRS4L2, MTHFD1L, TIMM9, LINC00463, TXNRD2, LOC100533622, TRERF1, AL450469.1, EIF4B, STAMBP,
CDYL, PFKFB3, UTP4, SEC23A-AS1, ENSG00000232696, ZFAND3-DT, KLK4, PPIF, LOC101927269, SMIM23, PROSER3, ACVRL1, TTI2, AL590644.1, NPM1, NUP54, ENSG00000248568, WDFY2, MAST1, PDK3, RABGGTA, ENSG00000218459, PAWRP1, C6orf47, TSPAN6,
HAMP, LINC01531, AC090912.1, BTBD9, SLCO3A1, C8orf88, CPA6, DTX4, POLR1A, ZNF444, PIGX, MIR5696, FBXO43, ACOXL-AS1, ACTR6, ZW10, S1PR5, LSM8, SMPDL3A, TMEM59, ZNF337-AS1, FBLN7, RNU6ATAC9P, NEK3, MEMO1,
ENSG00000248884, CSNK2B, SMIM26, CHODL, AP000894.4, FKBP6, TIGIT, SH3GL2, CFL2, ENSG00000234041, ENSG00000262235, DLG1, RBM42, TBC1D1, LOC105376892, ENSG00000280040, TET3, PDPN, PRELID3A, FAM167B, FRG1HP, SETDB2, PKN2, RN7SL160P, NFIC,
ENSG00000272162, ENSG00000279708, CSF2RA, PTCH1, ZNF563, ENSG00000283511, MIR5188, MCEE, ALKBH3, CNKSR3, GSEC, ENSG00000273571, AL354892.1, DCUN1D4, ARHGAP5, NUDT22, RN7SL126P, ENSG00000278915, OIP5, CCDC7, CD58, ABCA1, AKAP19, PSMB8-AS1, NRG2,
ENSG00000281501, SPPL2B, AC017076.1, KCNN4, AP1G2, CARD8-AS1, TPTE2-AS1, JAM3, AP001432.1, AL352984.1, AC079414.3, TMEM17, CASP8, OSBPL11, LINC00639, VPS16, ACTR1A, ENSG00000273537, INTS4, SLC26A8, AC023137.1, ERCC6, PBDC1, RPL39L, GNGT2,
ENSG00000279629, KCMF1, KRT16, AL031600.3, TRABD, CDA, AC015908.4, RND1, AL136376.1, ZBTB11-AS1, AC090109.1, DVL3, RN7SL26P, CDC14A, ARHGAP29-AS1, ENSG00000269761, TENM3, B3GNT2, AC027307.1, XRRA1, SPRTN, CXCR2, GPR107, SYMPK, ITGB2,
ENSG00000258971, VAPB, ENSG00000169084, ZNF318, ENSG00000223478, RPL7P44, WDR76, FNDC1-AS1, ENSG00000231544, HAX1, VPS29, GLRX, NAPB, DGKA, ENSG00000248840, ATP6V0B, ENSG00000237979, NIBAN2, GPR161, GOLGA8B, ENSG00000267990, ENSG00000258989, PAMR1, BORCS6, CDH26,
TIAL1, IFT81, CASP10, AC073342.2, TEC, CENPT, RTL6, ABLIM2, MIPEPP3, GOT1-DT, GPATCH4, PRKD3-DT, PLEKHS1, BX322234.2, H2BC16P, RN7SKP172, H4C12, DHRS11, SH2B3, DDX6, AL137802.2, ENSG00000233327, AC073050.1, AL512598.1, CKAP4,
AC135782.3, MTSS1, TRAJ26, AC008406.1, AL157762.1, ATP2B1, AKAP10, ENSG00000267120, POLE4, ATAD3B, GMPPA, HELZ2, DENND5A, GUCY1B1, ISCA2, BICD1-AS1, SLC7A1, TTC33, ENSG00000260714, CCDC192, KCNC4-DT, IGSF21, STX18P1, HIPK1, ENSG00000229068,
TRAPPC12, NEK7, PLK3, SHROOM3, ZHX2, LRRC56, TIGAR, ENSG00000255864, ZNF71, ZNRF2, RBAK, ENSG00000255400, TMEM150B, PPP1R16B, AC012358.3, NEAT1, ZNF677, SNRPN, LOC100652758, AP1B1, SLC39A1, ESR1, PPP1R10, SUGT1P1, KBTBD7,
LINC01504, LACC1, TENT5B, TMTC4, ARG2, AC111152.2, ENSG00000203709, SMYD3-AS1, TYK2, RSBN1L, FAM161A, EFNB2, CMPK1, AC010654.1, GATA5, ENSG00000271002, LOC105371062, PDZD11, LINC02324, PRPF18, MT-TI, ZSWIM5, FZD10, ENSG00000260101, TAF1,
IRAG1-AS1, ENSG00000254079, ENSG00000250400, FCN1, CYP19A1, SUSD4, AC016700.3, LOC101928994, LRRC37A6P, SAA2, EHHADH, TRAV20, ENSG00000258476, OR1X1P, MATN1-AS1, PSMD14-DT, NCK2, SUPT16H, COPS7B, AC145285.6, ENSG00000223928, HDGFL3, ZNRF3-AS1, ENSG00000280125, NLRP11,
NUBPL, ATXN2-AS, CDC34, TIPE2, MRPL35, TONSL, ENSG00000273189, R3HDM2-DT, ATF7IP2, TMEM37, HNF4A-AS1, CAMSAP1, ENKUR, AXIN2, UCN2, TCP11L2, ZNF827, RABGAP1L-DT, UFC1, MIR4638, CYBRD1, TTLL9, SFTPB, LINC03015, E2F7,
LINC00687, BMF, LOC100420983, ZSCAN5A-AS1, ODAD1, AP000936.1, MIR4458HG, CATSPERD, SNRK, AC011352.1, AC105137.2, HTR7, UBIAD1, AP001189.4, NR2F1, AMOTL2, TMEM160, CYP2A7, ABCE1, ENSG00000227436, ENSG00000234168, MERTK, AC134682.1, LAS1L, OBP2B,
RPL35AP17, LOC105370969, ZFAND2A-DT, MOSPD3, ENSG00000279811, IL27, ING5, PLEKHN1, RTN3, RNU6-163P, RPL34P23, ENSG00000279422, ZNF142, ZNF700, KRT19, DSP, ENSG00000269139, MLLT6, LYRM2, SLC25A21, ERLIN2, ENSG00000259641, PEAK1, DGAT2, TMEM255B,
AC074212.1, MT2A, CD99P1, AC012307.1, YAE1, ENSG00000280916, GATAD2A, MIR9-1HG, LOC105369736, SOX9-AS1, KTN1, CDKN1B, KIAA2012-AS1, OR2BH1P, DNAJC25, GNPTAB, UBE2G2, ENSG00000228485, SPINK13, ZNF217, LINC01233, B4GALT3, SYTL5, MOGAT1, ZNF331,
AC073127.1, IL3RA, DNAH8, TGFB3, GGACT, PCBP1, ZBTB35, SLC41A1, TRMT13, LINC02090, CASP14, MAP3K2-DT, DDX11L5, KBTBD3, AC078795.1, MRPL37, MON2, ENSG00000279431, SLC6A2, AC133550.3, ACADVL, DHX8, AC096992.2, NT5C3A, ENSG00000186184,
AC005324.5, ENSG00000249599, AC004702.1, POC1B-GALNT4, NTN1, NDUFA9, MT-TW, SKAP1, ENSG00000280332, AC109462.1, ENSG00000256861, UNC93B1, LINC03034, SLAMF8, DDX25, LINC02950, TTC21A, KRTAP4-2, TPRN, HNRNPA1, MAK, FYRD1, RXFP1, LOC107986178, TMEM245,
LOC105379230, AP001046.1, ENSG00000244301, PIK3IP1, ARLN, ENSG00000231547, GOLM2, RFPL2, SPATA4, POPDC2, AP000781.1, AC015726.2, POLR2J2-UPK3BL1, C12orf42, RNF103, RNPC3-DT, RN7SL69P, AC007249.1, SCN2A, ZFHX2, CCDST, HSBP1, MT-TM, MROCKI, CRPPA,
GPR176, AC074050.2, STAP1, HCFC1, ICMT, AC098850.2, SF1, PKIA, EXOC6B, AL592166.1, SFN, MVB12B, ZMYM1, CTSC, AC008763.1, SPATA13, NUDT4, AP001056.1, RPL22L1, POLI, KIF21A, PLXNA4, MTX1, KATNAL1, RRAS,
C6orf89, RPL7AP20, ENSG00000234122, ENSG00000214121, YES1, RPL7L1P8, TXNRD1, XRCC6, CCNJL, FAM90A26, RAB1A, AC005972.1, COSMOC, CHRNB1, GRTP1-AS1, RPL34, LINC01843, KLHL7, KANSL1-AS1, SELENOM, NAMPT, WDR5B, AC009118.1, CD164, LRRC36,
INCA1, TDRD9, DOK3, SGF29, ADISSP, CHD6, ZNF365, AC087749.2, CHST3, ODR4, RNASE4, MIR4674, AC103925.1, ERVV-1, XXYLT1, CDK2AP1, CPM, ZNF264, ENSG00000270587, AMANZI, COPS2, AC093072.1, FBXO11, POLR2M, AC027801.3,
KPNA1, MIR1229, KRT7-AS, AL160006.1, CDCP1, ABCC13, AP006623.1, KAT2A, ZNF793-AS1, ENSG00000261485, APBB2, TRIM46, ENSG00000248693, LINC01625, YPEL3, MXRA7, MRPL52, AL358472.4, CASP1, BTN2A2, ENSG00000267001, ENSG00000228525, BCDIN3D-AS1, IGFBP4, KCNK7,
ZNF814, MRPL58, AP003396.3, ENSG00000234509, PSAPL1, NECTIN1, ENSG00000267416, DHX9, JAML, CARMIL1, USP2, KIF1B, STAG3L5P, TACR1, APBB3, TMA7, ENSG00000220412, SERPINA13P, ZSCAN12, MAF1, EDRF1-DT, ENSG00000279394, ENSG00000266955, TMEM273, PAIP1,
LONP1, STARD10, ENSG00000256540, PSG6, MOSPD2, PHETA1, EOLA2, MRPS18A, ENSG00000229647, PGBD4, LOC124905258, ARRB1, ENSG00000267174, SHBG, ZNF605, ZCWPW2, RFC1, FALEC, AC068205.2, EMC6, PXYLP1, SIN3B, AC009403.2, AL354919.1, ERAP2,
PRF1, AC073530.1, FURIN, ENSG00000279781, ULBP3, AL353651.1, TRAJ7, SCN4B, LINC00222, MACROH2A1, IGLV1-51, NUDT21, SLC35C1, ZFC3H1, MIR3621, RPL13AP20, DTD2, LRTM1, P3H1, CPNE7, RPS6P8, KIF18A, ENSG00000257221, EIF5A2, AL022157.1,
PARP4, BCAS4, SSNA1, PABIR2, ENSG00000259467, AC022146.2, CDK5R2, AC008764.7, SGK1, CHMP7, USP8, RNF5, TMEM170B, RFX4, AC006504.7, LOC100420423, BDH2, ENSG00000174840, RNA5SP350, NUF2, THAP12P5, RN7SL288P, AL645608.5, MAP3K21, POMP,
RNU6-1021P, GMPS, PPP1R3F, CLEC2B, SESN3, LINC01480, FAM32A, EFR3B, SLC35B2, VPS33B, CFAP418-AS1, ENSG00000282502, CX3CL1, ZXDC, AC007663.3, ARHGAP19, AL121772.2, LINC01392, SCARB1, ISL2, ZMYM3, GABRB1, LINC01708, KCNK5, SNX15,
ENSG00000259747, MTDH, KCNC4, MTCO3P23, GJB3, GOLGA6L22, SNHG11, PODXL2, NOTUM, AARSD1, COMMD3, ENSG00000119812, FSIP2, ABHD12, AL713965.1, ENSG00000237236, ENSG00000231084, APEH, CRLF3, TMEM184B-AS1, LOC105376060, ENSG00000228430, AL138899.1, HDAC7, TBC1D19,
AL645939.4, NUFIP1, RNA5SP301, TIMM8A, FAM3C, KCNMA1, AP001496.2, RN7SL658P, LTB4R, LOC105372295, MEMO1P4, KRT18P15, ELP1, TBXAS1, CCDC124, RPS11, ENSG00000234614, RNU6-22P, ENSG00000279384, PGM2, SP1, HSPB9, AL157400.5, ARHGEF6, SCARNA17,
GTF2IRD2, ANKRD17-DT, ENSG00000237797, ENOSF1, TMEM145, CADM3, AL022310.1, SLC35D1, SYBU, RASGRF1, APOBEC3C, LINC01089, SFXN2, ENSG00000279725, TIMM10B, NEUROG3, CDKL5, ZC3HC1, ENSG00000225370, EML6, ENSG00000237234, ENSG00000268711, PITX2, AC008676.1, ENSG00000275038,
ENSG00000233292, CXADR, GPR63, GRHL3, AL133330.1, AL121790.2, NACAD, ENSG00000240216, MRNIP-DT, B3GNT3, SYT14, PRMT1, CMTM7, PGAM2, ENSG00000260729, AL663074.1, LIX1, TOE1, SDCBP, AP001972.2, CARD16, DOCK11, ENSG00000271918, ITGA7, TAOK3,
ENSG00000227790, CPAP, ELAPOR1, LCE2A, NSD3, RNASEH1, FAM114A2, TAF1A, BSDC1, KIF13A, AC110058.1, KCNN1, STAT3, BDNF, CARD6, FYN, SNORD17, ENSG00000278966, ENSG00000255432, NT5DC1, CCL19, SASH1, GOLGA6L26, RNU6-616P, TRPV4,
HIGD2A, SNHG7, RNF40, ENSG00000256591, PIK3R1, FEM1B, ENSG00000258038, PICALM, GAPDHS, CHLSN, ADM, AC007637.1, PTPRE, SPACA7, ACYP2, AC000041.2, ENSG00000267662, RPH3AL, AC135050.4, CA5BP1, AL807752.3, AC008764.6, RBM38, NAP1L5P1, TNPO1,
AC011990.1, ENSG00000235733, NRG1, COMMD9, BMP4, HM13-IT1, ADPRH, PPME1, PLEKHA7, UGT3A2, SRPK1, SARNP, RNA5SP505, ENSG00000226510, EIF2S2, ATXN2, TPM3P9, RN7SL692P, PCSK5, JAKMIP2, ENSG00000261730, LINC01537, LOC124903567, CFAP74, CCDC146,
LSM12, AL592431.1, LRRC34, FBXO47, SSPN-AS1, WDR49, EIF4H, AL645608.8, PLA2G3, THADA, SWAP70, AF129408.1, SIRT7, DCBLD1, LINC00620, SNX5, DRAM2, TXNL4B, MIR2113HG, LINC02901, AC115102.1, EI24, ENSG00000266373, SERPINB8, TANGO6,
ATP9B, TEDC1, MIR3926-2, CMAHP, DNAJC25-GNG10, CIB2, GNB4, DNAH6, GLT8D2, PITPNM1, PACS1, LINC02643, ENSG00000255972, RN7SL371P, URI1, H2BC15, RIBC1, AC022726.1, TRAF5, MPHOSPH8, ZNF793, RNU6-821P, LINC01095, C2-AS1, FOXP2,
PKNOX1, ARID4A, ZDHHC14, ZNF396, HOMEZ, ZYX, RNF157-AS1, ENSG00000224187, ENSG00000261431, MIA2-AS1, PLBD2, CYB561A3, SMC1A, LYVE1, DAP, EIF1, ACSM3, HEATR1, AL596188.1, AC006441.3, ENSG00000217801, DCLK2, PAQR7, CDCA7, FAM124B,
ENSG00000279265, CCDC149, UGT2A3P7, ENSG00000280042, ASPM, FAM43B, ARHGEF5, OSER1, ENSG00000267477, UNK, PGGT1B, LINC02192, GREM2, HGFAC, ZBTB37, ENSG00000279086, AC105206.1, ENSG00000267905, PPP1R1C, UBE2A, FOXC2, ZBED8, SACK1C, IFT74-AS1, DNAH1,
SPART, ENSG00000234784, RAD50, ENSG00000280232, RHCE, GAA, RASL10A, BCOR, AC004908.2, NTAN1, RAI14, C4BPA, AL138831.2, ENSG00000273062, HLA-DPB1, LRRC45, RHOQ, TMX2, HSPA2-AS1, ENSG00000280104, ENSG00000267168, ACSS1, LEO1, KRTCAP2, ENSG00000271849,
SMC5, ZNF385D-AS2, ENSG00000256073, ISCA1, ENDOG, AL356289.1, PTGDS, AL132655.1, POR, ENSG00000232675, ZNF225-AS1, ABTB3, ENO2, MRPS7, FAM24B, ENSG00000277108, SUPT5H, ENSG00000274760, CHD8, MED22, PPT1, GSTO1, SLC16A1, PHLDB1, LINC01203,
OXTR, PPP1R26-AS1, CHCHD1, LINC00454, CLN3, NFIL3, RN7SL111P, NDUFA8, APOC1, DDX55P1, ZNF225, ART5, KRT86, FSBP, ENSG00000229782, SCAF4, ENSG00000279909, LINC02434, ZNF281, ENSG00000272647, LINC00160, CCDC107, ENSG00000280778, LOC102724159, AC008622.2,
MRPL20, ENSG00000226330, NUP107, PHF1, RAB3C, JCAD, UBE2Q1, Z98752.4, AC231533.1, ANO1, Z82244.2, RBIS, DUS3L, STARD3, AC073578.2, PATJ, AC108863.2, ENSG00000266101, UQCRC2P1, SEMA6A, OLAH, MT1G, ENSG00000279040, C17orf100, GSTZ1,
NAXD, RGS12, RAB11FIP3, COP1, GCNT1, ENSG00000268858, PRDX6-AS1, KLHDC4, COL12A1, ATP6V1D, CSGALNACT2, MYC, RHEX, CNKSR2, PRKN, RMDN1, ATG9A, TSEN54, APOBEC3H, EDEM3, PI4K2B, TMED4, MIR7848, PTBP1, RNU4-1,
AC004839.2, ENSG00000282199, TNXB, AK6, UBA6-DT, MPZL1, DNAJC24, NUSAP1, SORD, RBM8A, ATG4D, MIR3171, TRAPPC3, NLRP12, CSKMT, SLC18B1, GS1-204I12.4, MIR199A1, PITPNM3, AL645608.7, VIRMA, PEX11G, BRF1, ENSG00000270202, DDX21,
AC068025.1, SPPL2A, SMAD5, ENSG00000279369, GPR108, LINC01567, IQGAP2-AS1, ENSG00000250330, MRPL32, TRIM23, POLH, LRR1, AC007349.1, ENSG00000235420, INKA2, ITGA11, CCT6P2, ZNF420, CAPN5, DYNC2I1, PLB1, CLMP, MTMR9LP, IGSF5, CBLN2,
MME, IST1, SAXO3, ENSG00000272205, ENSG00000233509, ENSG00000225727, ALDH2, LRRC39, RAB5A, MPZL2, ASRGL1, RNA5SP42, PTCRA, A2ML1, AL513122.2, ENSG00000236349, ENSG00000235351, CINP, SALL3, CFAP300, SLX9, ISY1-RAB43, RNF24, PLXDC2, LINC01750,
RNU6-992P, LOC101928893, BCAT1, PGAM1P5, LRATD2, MADD, HSPBAP1, OSTC, DDX3Y, ECHDC2, ZNF704, BCL6B, SF3B2, TRBV2, ENSG00000227706, APPL2, AC005786.2, ZNF436, AC093484.2, ACSL4, SNORA13, JPH2, EGR3, ENSG00000259827, CLEC1A,
MIR153-2, SMAD7, MAGI2, SPRY1, AZIN2, ENSG00000219222, ENSG00000255790, KIAA0232, FOCAD-AS1, FAAP20, WDR11-DT, ENSG00000214189, ENSG00000230185, PAX8-AS1, AL117335.1, AC009803.2, PPM1D, AC016405.2, METTL27, LOC100533727, SSRP1, SNORD95, ENSG00000257433, LCIIAR, DBNDD2,
MAN1B1-DT, ECSIT, TCEANC2, EID1, ENSG00000231770, FAM184A, PEAK3, COL17A1, SUPT7L, PAFAH1B3, ANKRD10, NMT1, HOXC8, LOC124902571, SLC7A2, CHD7, AL133240.1, PRNP, LBH, VAX2, AL121985.1, TIMM10, ENSG00000218175, AC124067.4, RUFY2,
ENSG00000196605, RPL36AP21, ELK3, STON1-GTF2A1L, Y_RNA, ENSG00000270008, OSER1-DT, ENSG00000267858, SH3YL1, ACAT2, AP001442.1, ENSG00000228015, HSPB3, H4C6, ENSG00000228007, ENSG00000235910, TPRG1LP1, MMP16, RPS19BP1, MANF, PLPP5, AC092435.1, LINC01555, AC006449.6, AP000757.2,
INTS13, AL365436.2, TNC, AC010300.1, ENSG00000204365, CHRNA4, EPN1, INHBE, JPH4, IL34, H2AC21, COMMD7, IRGQ, ENSG00000279334, LY6D, LINC01260, ENSG00000235214, CENPU, LGALS1, SEMA6B, LINS1, ENSG00000173366, EHD4, ARAP2-AS1, EPCIP-AS1,
HPD, CDC37, TRAV21, MIR8073, SPAG16, AL160313.1, IL6ST, AC087277.2, ENSG00000277694, ACBD4, ENSG00000272250, ENSG00000234261, EIF5B, CCDC117, SALL2, TGS1, LINC02404, EPSTI1, Z99572.1, BICRAL, AC015795.1, ENSG00000272282, ENSG00000246627, PYDC1, ENSG00000233108,
LGALS12, PMS2P3, AC107308.1, DDX52, RRM1, MIR6799, BRPF1, P4HTM, ATP10B, TMEM67, ENSG00000236591, UACA, ADIPOR2, ENSG00000248180, CBLL1-AS1, CD109, LEPROT, PPBPP2, LGI1, SAA1, ATP5MFP1, PON2, AC091730.1, ENSG00000259132, ENSG00000255267,
PIK3CD-AS1, LINC02273, KLHL21, NDUFA2, AC015726.1, ENSG00000224321, RPL41, NELFB, DUSP4, DTX2, KCNAB2, ZNF837, MT-ATP8, HCAR3, MIR182, LINC01124, PRTN3, PLTP, ENSG00000225513, BRCA1, DNASE1L3, GPBP1, DDX23, GGCT, CD59,
PLGRKT, SEC63P1, TNS2-AS1, DNAJA2, AC007228.1, H2BC12, SYNM, ZNF468, GBP1P1, SNX7, PRND, IL33, CCDC12, MEAF6, ZNF615, MCM5, AP000864.1, IGFL2-AS1, ZNF345, QTMAN, LINC01258, ARFGEF2, GDPD1, ULK3, ATP6V0E2-AS1,
SMTNL2, ENSG00000272057, ENSG00000249590, AL136131.2, APOOL, PSRC1, AC016257.1, ITPR3, TIRAP-AS1, RN7SL446P, AC148477.2, MAGIX, ADH6, RNU6-1039P, S100A9, MIR6508, KIFC2, MED6, CHURC1, ENSG00000236056, TAF7L, LCLAT1, EP300, AAK1, MSRB2,
EIF3H, CSMD2, GLIPR1L1, LINC02093, KRT8P31, LOC105370792, ELP3, RNF214, AC018521.7, GALNT10, APOBR, TATDN1, ATG4C, AL358115.1, CHD3, UQCC3, RNASEH2B, ZPBP2, ZNF263, REM2, AC074099.1, ENSG00000264527, FAM229A, ENSG00000253633, ARSG,
GSK3B-DT, CDC42BPG, DGCR6L, OCEL1, MKNK2, ENSG00000260865, ABHD8, LINC00645, CEP72, PLIN1, ENTPD7, AL136309.4, AC103740.2, NGEF, GABBR1, SRRM2-AS1, ENSG00000259984, NTF3, ENSG00000249216, ERLN, MKKS, MIR200CHG, MEF2C, AC136424.2, HAGH,
AP4S1, SLCO5A1, EDDM3A, ENSG00000228288, ZNF778-DT, ENSG00000254348, NIPA1, KRT18P4, CDR2L, ENSG00000224307, CRACR2A, FAM21EP, PPIAP63, WDR7, FARP2, LOC100287290, RAB10, LINC02615, CFAP97, NUP210, LMO7, VLDLR-AS1, SCN9A, MIR5589, RNA5SP166,
GTF2H2C, AL589935.1, ENSG00000259354, SELENOK, ADGRF4, PRRG4, ENSG00000198948, SRPRA, AC007879.3, WDR81, RPS6KA2, DDX43, CRTAP, MKRN1, CCDC122, CTDSP2, ACTR8, PARP9, SOBP, HAUS1, CCDC150, TMEM53, LRRC8C, AC008632.1, LINC00933,
CACUL1, ENSG00000254635, NCAPG2, AL139161.1, FAM50B, NRAS, ENSG00000256500, ENSG00000223799, ENSG00000269019, QSER1, LOC117779438, ENSG00000280265, EYA1, OLFML2A, LOXL1-AS1, ZFP69, COL5A1, CHKA, MIR1269B, P2RY10, ENSG00000272400, ENSG00000231160, CD3E, ZNF497, TMEM33,
GZF1, E4F1, AC018442.2, UNC80, BBX, EPDR1, HDGFL2, RNA5SP44, EVA1A-AS, PRKRA, AL022313.2, AC008686.1, LINC02889, NELFA, RAMACL, JAGN1, RPL26L1, ENSG00000272762, PLEKHG6, SLC38A12, PER3, AC113418.1, LOC100422497, FYB1, IRF2,
GNA13, KIAA0586, PIK3R6, DICER1, SASS6, ARHGAP19-SLIT1, SMIM14-DT, IKBKG, DMAC2L, HOXC-AS2, TMTC1, RBM45, ENSG00000253887, ENSG00000253677, DPAGT1, TEX48, H2AC7, THEM6, ENSG00000257820, COA7, GRWD1, AC005072.1, ENSG00000269921, PRMT9, VN1R4,
CEP19, ENSG00000278993, TSPAN12, GPR150, ENSG00000250195, TRIM40, LILRA6, DHRS13, AC093206.1, SMIM7, SNAPIN, LUCAT1, SEMA3C, SRRD, ENSG00000278999, ZDHHC15, VNN3P, MND1, DHRS7B, C11orf65, ACAP2, RINT1, TASOR, ZNF669, MIR7977,
CENPX, MAPRE2, LNPK, ZNF473-AS1, AC073957.1, AC009509.2, SCAT1, AC008655.2, PCDH9, FUBP3, FBXO8, STON1, LOC124902629, ADPRS, MCFD2, AL021578.1, MT-ND6, AP005210.1, ENSG00000280603, LOC100420647, AMER2, NDC80, RASSF4, BRWD3, RABGEF1P1,
NADK2, ZNF516-AS1, ENSG00000214900, ASB6, STKLD1, KIAA1328, STX5-DT, AQP5-AS1, ENSG00000228350, SNX11, ENSG00000259459, AL031674.1, SNORD65C, ACOT13, ENSG00000266013, ZCCHC2, AMN, LOC101929494, NALCN-AS1, SELE, RN7SL728P, CHI3L1, NRARP, PCMTD1, UBXN6,
ENSG00000267699, LYPD3, AC004232.1, LNCMB1, TRGJP1, TZMP1, CCM2L, TERF1, PDLIM5, AC026803.2, LOC105372705, SLC35E1, LRRC9, ENSG00000235549, CAMK2G, MED30, SLC30A2, KLKP1, FOXN1, ZNF512, ANKLE2, PEX10, PIN4, FANCB, FOXO3,
PPP1R8, RORC, KCNMB4, AURKAIP1, MARCHF3, RHOBTB1, ENSG00000238151, ENSG00000276185, KIF11, ZNF804A, CDC5L, ATP6AP1, DERL3, HVCN1, UQCRBP2, CIAPIN1, RBM34, PELO-AS1, SNORA70F, SMARCAL1, INPP5F, MECP2, ENSG00000267239, MACROD2-IT1, ENSG00000268230,
DEFB133, ARFIP2, PSMC2, ENSG00000259441, OASL, SAGE1, RYR1, ALG2, CLUH, IL1R2, ARSB, REL, MATN1, HMBS, PIP4P2, PARP6, TECR, PAIP1P1, INSIG1, RICTOR, CD27-AS1, CLSTN3, MARCOL, ACOT1, ENSG00000272459,
POLR2G, SNORD1B, ENSG00000253320, DHRS3, AP2M1, ADORA2B, PROS1, GLB1L3, ATF5, MAPRE3, KLHL42, ENSG00000273137, RNU6-664P, MIR22HG, CEACAM6, SLC6A6, MCCC2, DENND6A, TMEM9B, FABP5P5, CDCA2, ENSG00000279584, BBS12, CAPN12, AP003068.1,
MSC-AS1, RESP18, CLIC5, CTSL, PHF12, CNTNAP2, ENSG00000274864, MCAT, RNA5SP277, CKLF-CMTM1, FRG1CP, RXRB, ANKMY2, TREX2, RIMKLB, ENSG00000253543, TSFM, DOK2, ZER1, SNRNP200, EFL1, VOPP1, RAD52, TMEM18, RN7SL570P,
ZNF670, CCT2, MIR4679-1, CHRNA1, TESC, MASTL, DEPTOR, ACOT7, DCTN5, SCRN1, CHAMP1, PCCA, HMGA1, LOC105371757, ENSG00000267740, MAPK9, HBP1, SBDSP1, ZNF691, ATP1A1-AS1, KCNJ5-AS1, MIR145, COL4A2, FAM230J, LRP12,
MCC, RAB3IL1, ASAP2, EDEM1, MLST8, ENSG00000229325, FUNDC1, SEPTIN3, LOC93429, PLK1, ENSG00000270421, LOC115308161, ADAMTS10, ENSG00000269580, GJA1, ARL4D, CASC11, LINGO1, KIF20B, CCAR2, TMEM39A, TWSG1, OR6M2P, WARS2-AS1, RNU6-535P,
NTN4, BCL9L, TNFRSF10D, LINC01962, UTP14A, COPZ1, SCARNA7, PAK3, PCYOX1L, CENATAC, RERE, ENSG00000269516, SOX18, ABHD3, HCG9, IGLV3-10, EGOT, TRAJ24, AC017104.1, MAT2A, CCDC191, ENSG00000274500, ENSG00000249846, TBL3, PTHLH,
JADE2, LIMD2, PRR14, ENSG00000266824, TH2LCRR, MOCS1, SPOCK2, ENSG00000230284, ENSG00000283617, USP27X, NFKB1, KDM1B, SYT9-AS1, TAX1BP1, AC006115.1, PHF20, CFD, SLC5A6, LINC02958, ENSG00000259370, IL18RAP, ZNF566, ZNF658, Z93930.2, SNX29P2,
UGP2, Z99774.1, USP17L18, FGD4, POLR1G, CLYBL-AS2, ENSG00000282682, ENSG00000233664, TULP2, APOLD1, DSG3, ENSG00000271741, OSBPL3, PFDN2, KLK5, ENSG00000264187, EGLN2, FREM1, CDCA4, MIOS, PPP2R3B, PLCB2, MPND, RHEBL1, IGKV6D-41,
HSF2, TMED5, PRR5L, AL121672.1, EIF3J-DT, CD44-DT, CDC40, AL139246.4, ENSG00000258077, ENSG00000248515, ENSG00000260706, ENSG00000250909, RN7SKP11, ENSG00000236643, RCAN1, CDON, TP53I3, AL591845.1, UGDH-AS1, RPPH1, CDC37L1-DT, CHD4, CCDC80, C1orf122, NBEAP4,
ERO1A, DNTTIP2, ENSG00000265179, ENSG00000233999, ENSG00000259687, CFAP184, ZMAT1, EXTL1, KANK1, DCP2, CEACAM1, TCTN2, RASSF1, TBC1D8, OGFR, ARL17B, CCL20, RASIP1, NUMBL, AC008403.3, FPR2, FLOT2, SRRT, CTDSPL2, ATG14,
DRAP1, SH3TC2-DT, AL121944.1, ENSG00000279284, PUM2, RBMS2, AVIL, DHCR7, SAMD8, FCSK, TMEM183A, PUSL1, TANC1, AC068724.1, SFTPA1, PCOLCE2, GORAB-AS1, SAP30BP-AS1, SVIP, ZNF608, ENSG00000223653, RALY, C5orf24, MTCO1P12, AC008703.1,
BORCS5, ZNF226, RNU6-921P, SNORD54, AC009093.6, THOC6, FANK1, TRGV4, RNF111, FAM9A, ENSG00000251003, ENSG00000279362, GSPT2, SLC25A5, AC006441.1, GRAMD2A, DNAJC11, C7orf57, CHERP, SDF2L1, NANOS2, ENSG00000276609, AL137127.1, H1-5, ENSG00000256810,
EFEMP2, MIR3925, LTB4R2, HOXD4, SMARCA2, CWC25, MPZ, KCTD7, ZGRF1, SEMA5A, BDH1, H1-10, CKLF, AC013724.1, MFGE8, OGA, SLCO2A1, ENSG00000277460, CAPN14, MIR4507, ENSG00000233885, LINC00592, TULP4, LOC124904478, POU3F2,
CTF1, LOC101927588, PEDS1, SLC46A2, KRTAP19-3, BMERB1, CYP24A1, AC008738.1, MYBPC2, GCC1, KLHL2, CCZ1B, SIL1, AC008115.1, AC073389.1, ASNSD1, SNHG29, H2AC10P, CYP4F3, MATCAP2, IGFBP5, RASGEF1B, ENSG00000273112, AC010547.2, NDUFB9,
ENSG00000224584, ENSG00000137843, ENSG00000266933, RN7SKP223, CNTNAP4, AC044849.1, MCM2, PCDH10-DT, ELF2, TOP1MT, AMBRA1, SNRPE, RPS4Y1P1, THUMPD1, ZBTB26, CHRNA5, PLCH1, VAMP8, STAT6, BRIX1, ATP8B1, RAB33B-AS1, H1-1, CAB39, AC009063.3,
AL158832.1, RAET1E, AC090948.2, LINC02893, NIP7, DUS4L, ACOT8, ENSG00000271784, SAP18, GIMAP7, RNA5SP55, VKORC1, MTUS2, ENSG00000219491, ENSG00000258851, MRS2, CTDSP1, BLVRB, LINC01204, UFSP2, CTTNBP2NL, ENSG00000246982, TACC2, CRYBB2P1, LOC107984365
